Gene list: GOBP_SKIN_EPIDERMIS_DEVELOPMENT
Species: Mus musculus
Database: MSigDB 2026.2.Mm, GO biological process
Description: skin epidermis development
Exact source: GO:0098773

Members (164):
Nom1 Tradd Hrnr Gli2 Kprp Cyp26b1 Myo5a Tmprss11f Foxi3 Ldb2 Lama5 Ctsl Fgf10 Hdac1 Elovl1 Fermt1 Numa1 Tnf Sostdc1 Ncor1 Zfp750 Dmkn Nsdhl Nsun2 Plec
Pla2g10 Dsc1 Alx4 Rhbdf2 Eda Egfr Sfn Ncor2 Pdgfa Klf4 Sos1 Foxn1 Runx1 Krt17 Stmn1 Gak Fuz Krt1 Dicer1 Tfap2c Rbpj Ngfr Lgr5 Foxe1 Gorab
Fgfr2 Igfbp5 Pias4 Fst Ap3b1 Edaradd Krtap6-2 Grhl3 Cldn4 Trpc4ap Zmpste24 Lrp4 Alox12b Abca12 Runx3 Intu Ext1 Col6a1 Psen2 Met Ercc2 Smo Hdac3 Gal Il18
Krt25 Cfap100 Dsg4 Tmem79 Vangl2 Cdh3 Zdhhc21 Krtap21-1 Pnpla1 Celsr1 Ctnnb1 Tgfb2 Stard7 Gata6 Lsr Aloxe3 Srf Flg2 Krt16 Acvr1b Flg Cldn13 Fa2h Dsg1c Cd109
Pkp3 Dkk4 Gba1 Fgf7 Ldb1 Cldn1 Sox18 Hdac2 Trps1 Slc39a7 Krt71 Tnfrsf19 Dsg1b Dsg1a Inhba Kdf1 Pum2 Msx2 Snai1 Rela Shh Fzd6 Atp7a Dll1 Alox12
Naglu Trp63 Gnas Apcdd1 Bcl2 Krt28 Sox9 Casp14 Krt27 Mysm1 Edar Dnase1l2 Gsdma3 Hpse Pikfyve Wnt10b Sox21 Lhx2 Dkk1 Dbi Hoxc13 Ugcg Sav1 Cdh1 Nfkbiz
Notch1 Dlx3 Wnt5a Fzd3 Cysrt1 Tmprss13 Lamc1 Apc Nf1 Grhl1 Smad4 Foxq1 Wnt10a Lgr4
